Organism: Homo sapiens
Source: Enrichr library HuBMAP ASCTplusB augmented 2022
Set type: marker genes of a cell type
Resource: https://hubmapconsortium.github.io/ccf-asct-reporter/

Genes (102):
- CCDC122 (coiled-coil domain containing 122)
- RP11-749H20.3
- CFAP69 (cilia and flagella associated protein 69)
- SLC3A1 (solute carrier family 3 member 1)
- MYLK3 (myosin light chain kinase 3)
- ANXA13 (annexin A13)
- SPATA6L (spermatogenesis associated 6 like)
- ADAMTSL3 (ADAMTS like 3)
- KPNA5 (karyopherin subunit alpha 5)
- CCDC125 (coiled-coil domain containing 125)
- KYNU (kynureninase)
- RP1-76C18.1
- CYP3A5 (cytochrome P450 family 3 subfamily A member 5)
- EPPIN (epididymal peptidase inhibitor)
- CCDC144A (coiled-coil domain containing 144A)
- ERVW-1 (endogenous retrovirus group W member 1, envelope)
- EYS (EGF-like photoreceptor maintenance factor)
- PCDHGA8 (protocadherin gamma subfamily A, 8)
- RP11-307A17.2
- SERPINA10 (serpin family A member 10)
- RPAP2 (RNA polymerase II associated protein 2)
- AP002962.1
- C4BPB (complement component 4 binding protein beta)
- SULT1C5P (sulfotransferase family 1C member 5, pseudogene)
- SUCLG2P4 (SUCLG2 pseudogene 4)
- KLRD1 (killer cell lectin like receptor D1)
- ODF2L (outer dense fiber of sperm tails 2 like)
- ATP9B (ATPase phospholipid transporting 9B)
- RP11-9J18.1
- ATXN3 (ataxin 3)
- GYG2P1 (glycogenin 2 pseudogene 1)
- RP5-1000K24.2
- RP11-455G16.1
- TMEM45A (transmembrane protein 45A)
- SULT1B1 (sulfotransferase family 1B member 1)
- TMEM212 (transmembrane protein 212)
- FRK (fyn related Src family tyrosine kinase)
- FAM241A (family with sequence similarity 241 member A)
- SLC28A2 (solute carrier family 28 member 2)
- RP11-386I23.1
- C4orf36 (chromosome 4 open reading frame 36)
- MIPOL1 (mirror-image polydactyly 1)
- DELEC1 (deleted in esophageal cancer 1)
- IYD (iodotyrosine deiodinase)
- PARP15 (poly(ADP-ribose) polymerase family member 15)
- RDH16 (retinol dehydrogenase 16)
- TOGARAM2 (TOG array regulator of axonemal microtubules 2)
- BLOC1S6 (biogenesis of lysosomal organelles complex 1 subunit 6)
- C6orf163 (chromosome 6 open reading frame 163)
- EFCAB6 (EF-hand calcium binding domain 6)
- PATE4 (prostate and testis expressed 4)
- NXNL2 (nucleoredoxin like 2)
- HSD17B2 (hydroxysteroid 17-beta dehydrogenase 2)
- ABCC9 (ATP binding cassette subfamily C member 9)
- REL (REL proto-oncogene, NF-kB subunit)
- ZC3H11D (zinc finger CCCH-type containing 11D)
- OLA1P3 (OLA1 pseudogene 3)
- POU5F2 (POU domain class 5, transcription factor 2)
- FAM228B (family with sequence similarity 228 member B)
- UGT1A1 (UDP glucuronosyltransferase family 1 member A1)
- HTN1 (histatin 1)
- FSIP2 (fibrous sheath interacting protein 2)
- ACSM2B (acyl-CoA synthetase medium chain family member 2B)
- SLC14A2 (solute carrier family 14 member 2)
- GSG1 (germ cell associated 1)
- LDHAL6CP (lactate dehydrogenase A like 6C, pseudogene)
- RP11-226E21.4
- ASTN2 (astrotactin 2)
- CFAP54 (cilia and flagella associated protein 54)
- GADL1 (GAD like acidic amino acid decarboxylase 1)
- NOPCHAP1 (NOP protein chaperone 1)
- WDPCP (WD repeat containing planar cell polarity effector)
- KIAA1328 (KIAA1328)
- RP11-124L9.2
- ASB3 (ankyrin repeat and SOCS box containing 3)
- AKR1B15 (aldo-keto reductase family 1 member B15)
- HLA-DQA1 (major histocompatibility complex, class II, DQ alpha 1)
- CTCFL (CCCTC-binding factor like)
- TBC1D32 (TBC1 domain family member 32)
- KIR3DX1 (killer cell immunoglobulin like receptor, three Ig domains X1 (pseudogene))
- LINC02898 (long independently transcribed non-coding RNA 2898)
- RP11-153M7.3
- XKR9 (XK related 9)
- AL023806.1
- RP11-169L17.3
- ABCA9 (ATP binding cassette subfamily A member 9)
- TRAPPC3L (trafficking protein particle complex subunit 3L)
- HTRA4 (HtrA serine peptidase 4)
- TMEM182 (transmembrane protein 182)
- ZNF670-ZNF695 (ZNF670-ZNF695 readthrough (NMD candidate))
- HTN3 (histatin 3)
- TPH2 (tryptophan hydroxylase 2)
- PDE6A (phosphodiesterase 6A)
- RELN (reelin)
- AC008072.1
- SLFN12L (schlafen family member 12 like)
- ADAM32 (ADAM metallopeptidase domain 32)
- ACSM2A (acyl-CoA synthetase medium chain family member 2A)
- INTU (inturned planar cell polarity protein)
- ANKRD36BP2 (ankyrin repeat domain 36B pseudogene 2)
- AC000367.1
- NPAP1 (nuclear pore associated protein 1)

Set: Inh L3-5 SST GGTLC3 - Brain
